PMC4422175 F1
Homo sapiens, Enrichr library PFOCR Pathways 2023

Study: PMC4422175
Set type: genes read from a pathway figure of a published paper
Resource: https://pfocr.wikipathways.org/

Genes (9):
CYP46A1 HSD3B7 AKR1D1 CYP7B1 AKR1C4 CYP8B1 AKR1C6 CYP27A1 CYP39A1
